Organism: Drosophila melanogaster
Source: FlyBase gene groups

Members (12):
- CG10000 (uncharacterized protein)
- CG31776 (uncharacterized protein)
- Pgant1 (Polypeptide N-Acetylgalactosaminyltransferase 1)
- Pgant2 (Polypeptide N-Acetylgalactosaminyltransferase 2)
- Pgant3 (Polypeptide N-Acetylgalactosaminyltransferase 3)
- Pgant35A (Polypeptide N-acetylgalactosaminyltransferase 35A)
- Pgant4 (Polypeptide N-Acetylgalactosaminyltransferase 4)
- Pgant5 (Polypeptide N-Acetylgalactosaminyltransferase 5)
- Pgant6 (Polypeptide N-Acetylgalactosaminyltransferase 6)
- Pgant7 (Polypeptide N-Acetylgalactosaminyltransferase 7)
- Pgant8 (Polypeptide N-Acetylgalactosaminyltransferase 8)
- Pgant9 (Polypeptide N-Acetylgalactosaminyltransferase 9)

Gene group: Polypeptide n-acetylgalactosaminyltransferases (PGANT)
Identifier: FBgg0000787
Parent terms: subgroup of N-acetylgalactosaminyltransferases (GALNACT)
